# dermatitis

Organism: Homo sapiens
Source: Rat Genome Database disease ontology annotations
Further genes annotated only to more specific terms: 442
Evidence codes: EXP inferred from experiment; IAGP association of genotype and phenotype; IDA direct assay; IMP mutant phenotype; ISO sequence orthology

A skin disease characterized by itchy, erythematous, vesicular, weeping and crusting patches of skin.

Genes annotated directly (30):
- ZFP36 (ZFP36 zinc finger CCCH-type): EXP from CTD PMID:15944294
- CLOCK (clock circadian regulator): ISO PMID:21149897
- CSK (C-terminal Src kinase): ISO PMID:14975240
- SHARPIN (SHANK associated RH domain interactor): EXP from CTD PMID:19650867
- ASIP (agouti signaling protein): ISO from CTD PMID:32937126
- EGF (epidermal growth factor): EXP from CTD PMID:27206134
- SYK (spleen associated tyrosine kinase): EXP from CTD PMID:33782605
- FGF2 (fibroblast growth factor 2): IDA PMID:16507899
- FLG (filaggrin): EXP from CTD PMID:31330126
- TRPV3 (transient receptor potential cation channel subfamily V member 3): ISO PMID:16858425
- HCN2 (hyperpolarization activated cyclic nucleotide gated potassium and sodium channel 2): ISO PMID:23236374
- HLA-B (major histocompatibility complex, class I, B): EXP from CTD PMID:18007983; IAGP PMID:7573371
- IL4 (interleukin 4): EXP from CTD PMID:31330126
- NOD2 (nucleotide binding oligomerization domain containing 2): EXP from CTD PMID:19467619
- TNF (tumor necrosis factor): IDA PMID:3171214
- IL18 (interleukin 18): ISO PMID:12925208
- IL13 (interleukin 13): EXP from CTD PMID:31330126; IAGP PMID:23171465
- DSG1 (desmoglein 1): EXP from CTD PMID:23974871
- FOXP3 (forkhead box P3): ISO PMID:22466646
- EGFR (epidermal growth factor receptor): EXP from CTD PMID:27206134
- ITGB2 (integrin subunit beta 2): EXP from CTD PMID:9653089
- ADRB2 (adrenoceptor beta 2): susceptibility, IAGP PMID:16955193
- ICAM1 (intercellular adhesion molecule 1): treatment, ISO PMID:9366707
- HLA-DQA1 (major histocompatibility complex, class II, DQ alpha 1): EXP from CTD PMID:16836882
- CXCL12 (C-X-C motif chemokine ligand 12): EXP from CTD PMID:27206134
- IKBKB (inhibitor of nuclear factor kappa B kinase subunit beta): IMP PMID:20200541; ISO PMID:12075355
- PARP1 (poly(ADP-ribose) polymerase 1): EXP from CTD PMID:20561897
- RIPK3 (receptor interacting serine/threonine kinase 3): ISO PMID:22000287
- VCAM1 (vascular cell adhesion molecule 1): EXP from CTD PMID:27206134
- PLA2G4A (phospholipase A2 group IVA): EXP from CTD PMID:18287786

Identifier: DOID:2723
Synonyms: dermatitides; inflammatory skin disease; skin inflammation
Parent terms: is a skin disease; is a Inflammation
Child terms with annotated genes: acrodermatitis (5); contact dermatitis (305); photosensitivity disease (28); pyoderma (10); pustulosis of palm and sole (2); folliculitis (2); bullous skin disease (107); seborrheic dermatitis (11); Seborrhea-Like Dermatitis with Psoriasiform Elements (1); Microcephaly, Congenital Cataract, and Psoriasiform Dermatitis (1); Drug Eruptions (81); Exfoliative Dermatitis (13); Neonatal Inflammatory Skin and Bowel Disease (2); Lipodermatosclerosis (1)
